Organism: Rattus norvegicus
Source: Alliance of Genome Resources disease annotations
Evidence codes: IEA electronic annotation

Associated genes (8):
- Eya1 (EYA transcriptional coactivator and phosphatase 1): implicated via orthology, IEA based on EYA1 (Hsa), Eya1 (Mmu), eya (Dme)
- Eya2 (EYA transcriptional coactivator and phosphatase 2): implicated via orthology, IEA based on eya (Dme)
- Eya3 (EYA transcriptional coactivator and phosphatase 3): implicated via orthology, IEA based on eya (Dme)
- Eya4 (EYA transcriptional coactivator and phosphatase 4): implicated via orthology, IEA based on eya (Dme)
- Pax1 (paired box 1): implicated via orthology, IEA based on PAX1 (Hsa)
- Six1 (SIX homeobox 1): implicated via orthology, IEA based on SIX1 (Hsa), Six1 (Mmu)
- Six4 (SIX homeobox 4): implicated via orthology, IEA based on unc-39 (Cel)
- Six5 (SIX homeobox 5): implicated via orthology, IEA based on unc-39 (Cel)

Disease: branchiootorenal syndrome
A syndrome characterized by branchial arch anomalies (branchial fistulas, clefts, or cysts), hearing impairment, structural defects of the outer, middle, and inner ear, and renal abnormalities.
Identifier: DOID:14702
Synonyms: BOR syndrome; branchio-otorenal dysplasia; branchiootorenal dysplasia; BRANCHIOOTORENAL SPECTRUM DISORDERS; Branchio-Oto-Renal Syndrome; Branchio-Otorenal Syndrome
Parent terms: is a autosomal dominant disease; is a chromosomal disease; is a syndrome; is a Premature Aging; is a Multiple Abnormalities
Child terms with annotated genes: branchiootic syndrome (2); branchiootorenal syndrome 1 (1); branchiootorenal syndrome 2 (1)
